# PRKCZ (protein kinase C zeta)

Organism: Homo sapiens
Source: KEA3, mentha library
Content: binding partners from mentha

Interacting proteins (87):
ABL1, ADAP1, AJUBA, AKT1, AKT2, AKT3, APPL1, BCL10, C1QBP, CD44, CDC42BPB, CFL1, CKAP4, CSNK2B, DAPK3, DENND5A, DYNLL1, ECT2, EGFR, ESR1, F11R, FADD, FEZ1, FEZ2, GABARAP,
GRB14, GRM5, GSK3B, H1-1, H1-5, HSP90AA1, HSP90AB1, IRAK1, KRT10, LLGL1, LLGL2, LRRK2, MAP2K5, MAPK7, MARCKS, MBP, MSH2, MSH6, NCF1, NCOA3, NFATC2, NIPSNAP2, NMT2, NPM1, NUCLEOLIN,
NUMB, PAK1, PARD3, PARD6A, PARD6B, PARD6G, PAWR, PDPK1, PIAS4, PPP1R14A, PRKCI, PRKCQ, PRKCZ, RAF1, RALGDS, RELA, RICTOR, RPS6KB1, SP1, SQSTM1, SRC, STUB1, TIAM1, TLR4, TLR9,
TRAF6, TRIM41, UTP14A, VHL, VMA22, WWC1, YWHAB, YWHAG, YWHAH, YWHAQ, YWHAZ, ZNF71
